# GOBP_GLAND_DEVELOPMENT

Organism: Homo sapiens
Source: MSigDB 2026.2.Hs, GO biological process

gland development

Members (230):
ACAT1, ACER1, AIRE, AKT1, AKT2, ALDH1A2, ALDH1A3, ALOX15B, APLN, ARHGAP35, ARHGAP5, ARID5B, ASCL3, ASS1, ATF2, AURKA, BAAT, BMP2, BRCA2, BTBD7, CA3, CAD, CAV1, CCDC39, CCDC40,
CCND1, CDH1, CDK5RAP3, CDO1, CEBPA, CEBPB, CEBPG, CITED2, CLDN1, COBL, CPS1, CPT1A, CRHR1, CRIP1, CRIPTO, CSF1R, CSN2, CSN3, CSNK2A2, CYP1A1, DBP, DEAF1, DKK3, DNAAF1, DRD2,
DUT, E2F7, E2F8, EDN1, EDNRA, ELF3, EPHA2, EPHB3, ERBB4, FADD, FGF10, FGFR2, FLT3, FOXB1, FOXE1, FOXH1, FOXI3, FOXN1, GATA3, GATA6, GCM2, GFER, GHRH, GLI1, GLI2,
GPAT4, GPX1, GSTK1, GUCD1, HAND2, HES1, HESX1, HGF, HMGCS2, HNF1A, HNF1B, HNRNPD, HOXA10, HOXA11, HOXA13, HOXA9, HOXB13, HOXD13, HOXD3, ID2, IGF2R, IGSF3, IHH, IL10, IL6,
INHBB, INSM1, INSR, IRF6, ITGA2, JAK2, KRAS, LATS1, LBH, LSR, MDK, MESP1, MET, MMP2, MPST, MSN, MT-CO2, MTCO2P12, MTX1, NCOA1, NCOR2, NF1, NFKB1, NHERF1, NKX2-1,
NKX2-5, NKX2-8, NKX3-1, NOTCH4, NPHP3, NR0B1, NR5A2, NRG1, OAS2, OTC, OXTR, PAX8, PCK1, PCK2, PCNA, PCSK9, PDGFA, PERP, PHF2, PITX2, PKD2, PML, PNPT1, POU1F1, PPARA,
PRKCSH, PRL, PRLR, PRMT5, PROP1, PROX1, PROX2, PSAP, PTCH1, PTF1A, RAP1A, RAP1GAP, RARA, RELA, RIPK3, ROBO1, RREB1, RTN4, SALL1, SCRIB, SERPINA10, SHH, SIX1, SIX3, SLC22A4,
SLC29A1, SLC7A5, SMAD3, SMAD4, SMARCC1, SOD1, SOX2, SOX3, SOX9, SRC, SRD5A1, SRP54, SRSF5, STRA6, SULF1, TAT, TBX1, TBX3, TCF21, TG, TGFB1, TGFB2, TGFB3, TGFBR1, TGFBR3,
TNF, TSPO, TUBB1, UCP2, UGT1A1, UGT1A10, UGT1A3, UGT1A4, UGT1A5, UGT1A6, UGT1A7, UGT1A8, UGT1A9, UPB1, UPRT, VEGFA, VTN, WLS, WNT10A, WNT11, WNT2, WNT3, WNT4, WNT7B, WT1,
XBP1, ZBTB1, ZBTB7B, ZIC3, ZNF703

Exact source: GO:0048732
